Transcription factor: NEUROD1 (neuronal differentiation 1)
Species: Homo sapiens
Database: ChEA3 tissue library, all tissues
Content: genes co-expressed with the factor in samples of this tissue

Co-expressed genes (300):
SCG5, SLC30A8, SCGN, MARVELD2, CPE, KCNK16, PCSK2, CADPS, HEPACAM2, PEMT, CHGB, ERO1B, QPCT, GCG, TTR, SSR4, TM4SF4, SYT14, RP11-38O23.4, CRYBA2, NAA20, PTEN, SHOX, RIN2, SCG3,
RPSAP48, FXYD2, KLLN, DPP6, CYSTM1, ZNF414, BROX, TPD52, TSPYL1, SLC29A4, TMED4, RFX6, ELAPOR1, PLEKHA3, PALS2, UCN3, GAD2, MOB1B, FXYD6-FXYD2, RIMBP2, RP11-628J14.1, PHKG1, NKX2-2, CFC1, MTMR7,
KCNJ2, RP11-354K4.1, FAM76A, RP11-385J1.3, G6PC2, NEUROD2, LRRC69, INS, RPS6KA6, ADCYAP1, SCGB2A1, SAMD12, HMGCLL1, ABCC8, RAB12, GCNT4, CACNA1D, CNTN4, ZDHHC2, PRXL2C, ARFGEF3, SLITRK5, SLC60A2P1, ANO5, THAP5,
SYNGR4, PARM1, TBC1D24, MRLN, KCNJ3, ISL1, CADM1, RNASEK-C17orf49, SEC22B, PFKFB2, SST, TMEM59, PTPRN, SEC11C, ZNF662, RP11-154D6.2, ABCA5, MARCKSL1P2, ZNF557, ATAD3C, CEP126, ZNF483, CABP7, RAB22A, KCNMB2,
ERLN, TTC8, SLC38A4, ZNF688, CHST5, FAP, TMEM176B, ELL2, ENPP2, BTN3A2, USP27X, KCNK3, TNFSF13B, TTC22, BTBD7P1, AMER3, DNAJC12, KCNJ6, PTPRN2, ZNF835, RP11-179A10.2, RP11-460G11.2, IAPP, SLC25A48, WNT4,
RIC3, TMED6, MYO3A, SLC16A12, WSCD2, SCG2, CNNM2, GC, ZNG1C, SLC7A8, RAB3B, FGF12, TUSC3, PRKN, BPNT1, OPRD1, HNRNPA1P54, SLC25A34, LIPH, LPIN3, HTATSF1P1, ST8SIA3, RNASEK, PLCXD3, UNC80,
RNF150, CASR, CNNM1, CPEB1, PAPSS2, BEX1, GSTO2, PDZD7, RP11-617J18.1, PCSK1, EYA3, CTD-2521M24.4, PCDHB1, FOXP1, RGS4, Z97634.3, RAD52, LRTM1, ST18, RP11-113I24.1, ICA1, AKAIN1, MAFA, PDE6B, RRAGD,
PHC3, CMB9-22P13.1, SAR1B, GCK, HSD17B14, MTHFD2P1, DYNLT3, APOOL, BMPR1B, PRELID3B, CEP41, EYS, EGR4, HEPACAM, CACNB2, HADH, PDGFA, SCIN, KSR2, NTNG1, MIA2, RP11-24B13.2, GIPR, PDX1, RGS16,
SHISAL2B, LIN7C, HS3ST1, FGF14, RAB33B, ATP6V1G1, GBP1P1, SPATA4, SPATA17, GPX3, AC002429.5, PIGP, CDKN1C, CACNA1A, IRF2BPL, ENPP5, AC006509.7, TSLIG1, PAK3, RGS9, PLCE1, CEP15, EMX2, ZBTB20, SVIP,
RIMS2, IGIP, CBX6, FFAR4, REEP3, COX17, ZNG1E, RP1-34L19.1, MTCO1P22, MRAP2, PLD5, MAST4, CFC1B, DEPP1, NABP1, USH1C, MLLT3, RGPD5, SLC7A14, MYO10, NOG, NDUFV3, GJD2, TPH1, GCH1,
SPCS1, SGSM1, SMIM22, CARMIL1, SLC25A45, CPEB4, SLITRK4, ANXA7, C2orf68, NCMAP, GDPGP1, EDN3, ZNF568, FNIP1, FAM124A, RSKR, EXOSC6, SCAND2P, ICA1L, TMBIM4, TMEM33, TMEM236, ZNF397, GMFB, PGBD4,
KCNA5, BEX2, SSTR3, C2CD4B, RP11-5A11.1, AC067940.1, CTC-260F20.3, SIX3, FAM174B, USP8, CXXC4, TCF23, ANKS1B, DNASE1, OSBPL6, KCNH6, SYNE4, NOL4, LCLAT1, ZNF347, DNMT3A, UBE2W, PLA2G4C, CSNK1A1, SH3GL2
